Organism: Rattus norvegicus
Source: Reactome, Enrichment Map gene sets
Note: members projected from human orthologs

Genes (3):
Man1a2, Man1a1, Man1c1

Pathway: Progressive trimming of alpha-1,2-linked mannose residues from Man9 8 7GlcNAc2 to produce Man5GlcNAc2
Identifier: 10185809
